PMC6139224-7342472.f3.xlsx-Downregulated probes-Supplementary Table 2-2 List Of Down-Regulated Probes
Homo sapiens, Enrichr library Rummagene signatures

Study: PMC6139224
Set type: gene sets mined from supplementary tables of open-access papers
Resource: https://rummagene.com/

Labelled down (278):
ABCB1, ABHD17B, ABLIM1, AGAP1, AKIRIN1, ARID4B, ARL4C, AUTS2, BCL11B, BRD10, BRWD1, CAMK2N1, CAPN7, CARNS1, CASP2, CASP8, CCSER2, CCT6A, CD160, CD2, CD8A, CD96, CDC14B, CDC14C, CDC42SE2,
CELF2, CEP120, CEP78, CLDND2, CLEC2D, CLEC4C, CLIP4, COL6A2, COLGALT2, COLQ, CRY1, CTBP1, CXCR6, DOCK9, DPAGT1, DTD2, DYRK1A, DYRK2, EIF4B, EIF4G2, ELAPOR2, ENPP3, ENPP4, ENPP5, EOMES,
EPB41, ERBIN, ERP44, ETS1, F2R, FAM3C, FBXL17, FBXO3, FBXO32, FCRL3, FCRL5, FCRL6, FEZ1, FGF9, FXN, FYN, G3BP1, GAB1, GALNT12, GK5, GLB1L2, GNG2, GOLGA7, GPHRA, GPHRB,
GPM6B, GZMK, HDC, HIPK2, HLTF, HNRNPA1, HNRNPA1L2, HNRNPA1L3, HNRNPDL, HOPX, IL12RB1, IL7R, JAK1, KAT6B, KIR2DL1, KIR2DL2, KIR2DL3, KIR2DL4, KIR2DL5A, KIR2DL5B, KIR2DP1, KIR2DS1, KIR2DS2, KIR2DS3, KIR2DS4,
KIR2DS5, KIR3DL1, KIR3DL2, KIR3DL3, KIR3DP1, KIR3DS1, KLF12, KLHL3, KLRB1, KLRC1, KLRC2, KLRC4, KLRD1, KLRG1, KMT2C, LINS1, LRRC26, MACF1, MAEA, MAGED1, MAP2K6, MAP3K7, MAT2B, MATK, MATR3,
MBP, MCOLN2, MCTP2, MDFIC, MIA3, MNDA, MRFAP1, MRFAP1L1, NCALD, NCR3, NEK7, NFATC3, NFX1, NKTR, NLRC3, NMT2, NR2C1, NR2C2, NSG1, NXPE3, PACSIN1, PAFAH2, PAG1, PARP8, PASK,
PCMTD2, PDCD4, PDE4D, PDE7A, PDGFD, PIK3C2A, PIK3IP1, PIK3R1, PITPNC1, PJA1, PLEKHA1, PLEKHA3, POLR1E, POT1, PPIA, PPM1B, PPP1R8, PPP2R2B, PPP2R5C, PRF1, PRKCH, PRSS23, PTCH1, PTGDR, PTPRC,
PYHIN1, RAD17, RAE1, RAP1GDS1, RASSF5, RETREG1, REV3L, RHOBTB3, RORA, RPS23, RUNX3, RYK, S1PR5, SAMD3, SATB1, SAXO6, SCAMP5, SCML4, SCP2, SERPINB9, SESN1, SFMBT1, SH3KBP1, SKAP1, SLAIN1,
SLAMF6, SLC12A2, SLC16A7, SLC38A1, SLC4A7, SLC7A6, SLFN11, SLFN13, SMAP1, SMC4, SNAP23, SNRPD3, SNTB2, SON, SPTBN1, SRPK2, STAT4, SYNE2, SYNRG, SYTL2, TAS2R19, TAS2R20, TAS2R30, TAS2R31, TAS2R33,
TAS2R36, TAS2R43, TAS2R45, TAS2R46, TAS2R50, TASOR, TCERG1, TCF7, TGFBR3, THEM4, TIGIT, TNFRSF21, TNIK, TNRC6C, TRIM23, TRIM43, TRIM43B, TRIM49, TRIM49B, TRIM49C, TRIM49D1, TRIM49D2, TRIM51, TRIM51G, TRIM61,
TRIM64, TRIM64B, TRIM64C, TRIM77, TRPC1, TTC13, TULP4, TXK, TXLNG, USP14, USP22, VPS13A, VPS13C, XPOT, YME1L1, YPEL1, YWHAZ, ZBTB16, ZBTB38, ZFP82, ZFX, ZMAT3, ZMYM2, ZNF286A, ZNF286B,
ZNF365, ZNF827, ZNF831
